# GO0051281 positive regulation of release of sequestered calcium ion into cytosol

Organism: Mus musculus
Source: miEAA, miRWalk GO mature

microRNAs (8):
- mmu-let-7a-5p
- mmu-miR-19b-3p
- mmu-miR-223-3p
- mmu-miR-24-3p
- mmu-miR-301b-3p
- mmu-miR-324-3p
- mmu-miR-362-5p
- mmu-miR-503-5p
